Organism: Rattus norvegicus
Source: Gene Ontology annotations
Aspect: molecular function
Evidence codes: IDA direct assay

Genes annotated directly (3):
- Cplx2 (complexin 2): enables, IDA PMID:22810233
- Stxbp1 (syntaxin binding protein 1): enables, IDA PMID:22810233
- Syt1 (synaptotagmin 1): enables, IDA PMID:22810233

GO term: vesicle membrane tethering activity
A membrane-membrane adaptor activity that provides the first point of contact and physically bridges the vesicle membrane and its target membrane prior to vesicle docking and fusion.
Identifier: GO:7770062
Synonyms: vesicle membrane tether activity; vesicle tethering activity
Parent terms: is a membrane-membrane adaptor activity
